Organism: Danio rerio
Source: ZFIN single-gene phenotypes, by affected structure or process
Aspect: biological process

Genes whose perturbation gives this phenotype (4):
- opa1 (OPA1 mitochondrial dynamin like GTPase): (decreased process quality) AB + MO1-opa1 ZDB-PUB-130408-11
- reep1 (receptor accessory protein 1): (decreased process quality) WT + MO1-reep1 ZDB-PUB-230226-61
- sigmar1 (sigma receptor chaperone 1): (decreased process quality) sigmar1<f19/f19> ZDB-PUB-211025-40
- uqcc6 (ubiquinol-cytochrome c reductase complex assembly factor 6): (disrupted) uqcc6<sdm1/sdm1> ZDB-PUB-200403-39

Further genes annotated to more specific terms (35):
prkn taf5 pink1 polg sdhb sfxn4 ppargc1a mpv17 bcs1l nr4a2a mpc1 mmut nr4a2b sucla2 spast ppargc1b polg2 taf1 trmu etfdh gnas ttc19 cox7a1 pomca cyp17a1
scn1lab oma1 trap1 mto1 chchd4a apc adpgk gtpbp3 pparab mpi

Phenotype: cellular respiration
The enzymatic release of energy from inorganic and organic compounds (especially carbohydrates and fats) which either requires oxygen (aerobic respiration) or does not (anaerobic respiration).
Identifier: GO:0045333
Synonyms: oxidative metabolic process; oxidative metabolism
Parent terms: is a energy derivation by oxidation of organic compounds
Child terms with annotated genes: aerobic respiration (34); respiratory electron transport chain (8)
